Organism: Homo sapiens
Source: TransmiR v3, ChIP-seq

Level 1: binding at a predicted promoter (15):
hsa-mir-4268, hsa-mir-7846, hsa-mir-10397, hsa-mir-4632, hsa-mir-342, hsa-mir-4666a, hsa-mir-569, hsa-mir-12136, hsa-mir-339, hsa-mir-6529, hsa-mir-5690, hsa-mir-6719, hsa-mir-4659a, hsa-mir-661, hsa-mir-6775

Level 2: binding at a promoter supported by high-throughput data (12):
hsa-mir-1278, hsa-mir-1307, hsa-mir-138-1, hsa-mir-194-1, hsa-mir-215, hsa-mir-3177, hsa-mir-4511, hsa-mir-4515, hsa-mir-6733, hsa-mir-6797, hsa-mir-6857, hsa-mir-8055

Transcription factor: ZNF10 (zinc finger protein 10)
